early phagosome (GO:0032009)
Mus musculus, miEAA, GO Annotations indirect mature

microRNAs (39):
mmu-let-7b-5p, mmu-miR-1187, mmu-miR-1198-5p, mmu-miR-136-5p, mmu-miR-149-5p, mmu-miR-17-5p, mmu-miR-1971, mmu-miR-1981-5p, mmu-miR-19b-3p, mmu-miR-299a-3p, mmu-miR-3092-3p, mmu-miR-3110-5p, mmu-miR-324-3p, mmu-miR-329-3p, mmu-miR-335-3p, mmu-miR-340-5p, mmu-miR-362-3p, mmu-miR-411-5p, mmu-miR-425-5p, mmu-miR-466a-5p, mmu-miR-466d-5p, mmu-miR-466e-5p, mmu-miR-466f-3p, mmu-miR-466i-3p, mmu-miR-466i-5p,
mmu-miR-466k, mmu-miR-466l-5p, mmu-miR-466n-5p, mmu-miR-466p-5p, mmu-miR-467f, mmu-miR-511-3p, mmu-miR-5125, mmu-miR-541-5p, mmu-miR-669f-3p, mmu-miR-696, mmu-miR-758-3p, mmu-miR-770-3p, mmu-miR-7b-5p, mmu-miR-9-5p
